Transcription factor: NFE2L1 (NFE2 like bZIP transcription factor 1)
Species: Homo sapiens
Database: ChEA3 tissue library, pancreas
Content: genes co-expressed with the factor in samples of this tissue

Co-expressed genes (300):
SEC61A1, GPR107, BAHD1, OS9, SLC39A7, APP, RTL6, ABCA3, RETREG2, CLSTN1, LAMP1, HIRA, MBTPS1, MADD, GNB1, CMTM4, DYNLL2, RAB11FIP5, GPAT4, ATP6AP1, MYO1D, CERK, SORL1, RGP1, TGOLN2,
GTF3C1, WFS1, SLC23A2, SCRN1, TEF, RNF145, SLC7A1, TMEM127, IP6K1, PSAP, SCAMP5, ZBTB4, DGCR2, PI4KA, UNC119B, CNNM3, ARF3, CYB561D1, PLBD2, BCL2L2, ZDHHC5, CDC50A, PIP4K2C, TPRG1L, C6orf89,
DCTN1, CD81, SYT13, AMIGO1, STIM1, AL049829.1, SEZ6L2, ESYT1, CTDSP2, NOMO2, PTPRN, SERINC1, SCARB2, VPS26B, ACLY, PHF2, CTSZ, PGRMC2, CTNNA1, DNAJC5, ATRN, NPTN, BRPF3, LRP11, GBA1,
DAG1, CPLX2, PEX5, BACE1, TM9SF3, WDR82, DLG4, FUBP3, ACVR1B, RXFP3, CACNG5, ATP6V0A1, SLC6A17, MAGEE1, NCKAP1, SZRD1, ATP1A1, SYT7, TBC1D9B, SLC39A6, FAM168B, KCNH2, EEIG1, SND1, USP19,
GPR148, CCDC47, RGL1, OSBP, SRPRA, TPPP, CLTC, ATP2A2, ABHD2, CANX, AARS1, RTL5, SIK2, BRD2, ZNF664, SHISAL1, NEO1, PCDHB10, TMEM63C, P4HB, KCTD2, VAT1, TEX261, EXTL3, SORT1,
CD99L2, TMED7, FAM168A, CPD, DNAJB2, SYT11, SLC6A6, ZMIZ1, SURF4, SEC24C, TATDN2, DNAJC14, SPIN1, TVP23C-CDRT4, SPECC1L, PKD2, TIMP2, ATXN1L, MRGPRE, SLC46A1, IGF2R, NYAP1, PNMA1, GNAS, SUSD6,
CBX6, MEIS3P1, KIF5C, ADAR, PHC2, PDIA3, TMBIM6, WLS, NPTXR, GPRIN1, MARS1, LRIG1, ZHX3, CLCN3, SNRNP200, NKX6-1, SMPD1, ILRUN, KIF1A, PRPF8, KLC2, IGF1R, WASL, ZFAND3, GANAB,
IPO13, ZNF853, PPP2CB, GNS, FYCO1, SPRYD3, CERS6, PIGT, COPG1, SREBF2, HERC2, PAM, PFKFB2, TMCC3, CDC42BPB, TM9SF2, ZMYND11, TNKS2, GLP1R, NBR1, HDLBP, QSOX2, NOMO1, EPHX1, ARHGEF37,
SYBU, PYGO2, LSM14B, STAT3, NMT1, SOCS7, AGAP1, ATP2C1, CASR, ARNT2, GPR27, RAB15, TSPYL5, UBE3C, HYOU1, P2RY1, CLCN4, RAP1GAP2, UNC13A, ANKH, KIAA0408, UNC5B, BMI1, ADGRG1, KLHDC10,
TBC1D9, DYNC1H1, SNX19, PTPRN2, MAPK8IP1, PDPK1, ENPP4, ADD1, PPL, SEC16A, RNF185, PCDHGA2, TRAM1, GLG1, TCAF1P1, GPRASP1, CELF3, TMEM245, BCR, ZNF697, MFSD6, KLF13, ATP9A, KIF3C, G3BP2,
FKBP9, VOPP1, CRMP1, ABHD15, NDST2, BPNT2, CHPF2, FGFR1, MPP2, ZFTA, TMEM179, TENM3, PNMA2, KIF3B, SUN1, ASB1, PLPPR2, CDH22, PRRC2B, MAP6, GPRASP2, OGDHL, BLTP2, DDR1, SAP30L,
NCSTN, TCAF1, MEGF9, HNRNPUL2-BSCL2, RNF103, SOCS5, IRS2, EEF1A2, BMPR1AP1, PPM1E, RRM2B, SGPP1, ALCAM, PPM1L, SLC3A2, CLPTM1, SDK1, SERINC3, PJA2, TUNAR, CSDE1, DIP2C, MTMR3, EMC10, CDK5R1
